RNF145 (Homo sapiens): relations recorded in curated interaction databases

RNF145 interacts with ADIPOR2 (BioGRID) [PMID 35993436]; AKAP9 (BioGRID) [PMID 33961781]; APC (BioGRID) [PMID 33961781]; CANX (BioGRID) [PMID 29374057]; CAVIN1 (BioGRID) [PMID 33961781]; ESF1 (BioGRID) [PMID 33961781]; FOCAD (BioGRID) [PMID 33961781]; FYCO1 (BioGRID) [PMID 33961781]; HDAC6 (BioGRID) [PMID 33961781]; HNRNPH1 (BioGRID) [PMID 26760575]; INSIG1 (BioGRID) [PMID 29374057]; INSIG2 (BioGRID) [PMID 29374057]; LILRB4 (BioGRID) [PMID 33961781]; NES (BioGRID) [PMID 33961781]; NOL10 (BioGRID) [PMID 33961781]; PACSIN2 (BioGRID) [PMID 33961781]; PEX5 (BioGRID) [PMID 33961781]; PHKG2 (BioGRID) [PMID 33961781]; PRKAR2B (BioGRID) [PMID 33961781]; RBMXL1 (BioGRID) [PMID 33961781]; RNF181 (BioGRID) [PMID 33961781]; SETD2 (BioGRID) [PMID 33961781]; SNX9 (BioGRID) [PMID 33961781]; SPTB (BioGRID) [PMID 33961781]; SUPT6H (BioGRID) [PMID 33961781].
RNF145 interacts with UBC (BioGRID) [PMID 29374057]; USP36 (BioGRID) [PMID 33961781]; UTP11 (BioGRID) [PMID 33961781].